Transcription factor: GTF2IRD2B (GTF2I repeat domain containing 2B)
Species: Homo sapiens
Database: ChEA3, ARCHS4 co-expression library
Content: the 300 genes whose expression follows the factor's most closely across public RNA-seq samples

Co-expressed genes (300):
GTF2IRD2, LRRC59, FAM228B, ACOT11, U2AF2, CATIP, AKR1B15, NACC1, KPNB1, CFAP69, WTIP, ABCA9, FAM221A, ZNF713, PKD1L2, SSRP1, HCAR1, TRIM73, SERBP1, HDGF, OLA1P3, RCC2, ZNF774, KIR3DX1, LMNB2,
CCDC125, SPATA6L, AHCY, CCDC122, TSLIG3C, CA5A, NXNL2, ZBTB8B, TCF23, PRPF19, IPO7, CCDC30, MYLK3, TRIM28, CFAP221, ASPA, MORN3, MPV17L, RILPL1, GADL1, EFCAB12, EFCAB6, GTF2IP7, ZNF793, KIAA2012,
INCENP, HTN1, PKM, OR7D2, NCAPD2, PCDHA4, ZNF471, HNRNPAB, YBX1, NPIPB4, INTU, IZUMO2, NOS1, DAPK2, FAM227A, AP4S1, HSPD1, CATSPERG, ATP1A4, ADAMTSL3, LMNB1, BCAS4, FER1L5, LRRC74B, ADGRD2,
NPFFR1, TMEM212, RAD23B, MCF2L2, STAG3L3, ZNF891, FBXO15, STIP1, PCBD2, ZNF665, CCT5, C5AR2, SLC14A2, TIGD1, ARF3, KIFC1, RDH16, TRAF7, TCAF2, PPP5D1P, TOGARAM2, BTF3, ZNF674, KIF6, TMEM266,
TMEM105, TLCD2, CCT3, ACBD7, SLC71A3P, DAZAP1, IGFL4, NUGGC, STPG1, SLFN12L, PGAM1, DRC8, EFHC1, GALR1, MYH7B, CEP68, TKT, TPH2, EFCAB3, TPX2, ATXN7L3, CCT7, DCDC1, DDX21, TEX9,
PLA2G4C, ODF2L, PAICS, HNRNPL, RCC1, TOMM20, HNRNPF, GANAB, LARP1, ZSCAN30, CCNA2, PCDHGA8, PES1, EIF5A, PA2G4, RSPH10B2, TMEM213, MOGAT3, CCT4, NCAPG2, FRK, HNRNPA1P54, STK33, CDC25A, ZNF785,
SZRD1, LHFPL5, ZNF385C, ZNF383, HMGA1, SAE1, LRRC36, CABP4, RGPD5, CPAMD8, INSL6, RPS6KA5, TSPAN10, FAM186A, ZNF382, ZDHHC5, WFDC1, RAN, VARS1, SNX12, RSPH10B, CA5B, ZNF506, LRRC57, GSTM2,
CYB5R5, CFAP74, JPT2, ABHD1, GCN1, RAB35, WDPCP, PDZD7, TSPY16P, HELB, ELOCP4, NMTRS-TGA3-1, IGHD1-1, IGHD1-14, IGHD1-20, IGHD1-26, IGHD1-7, IGHD1OR15-1A, IGHD1OR15-1B, IGHD2-21, IGHD4-11, IGHD4-17, IGHD4-23, IGHD4-4, IGHD4OR15-4A,
IGHD4OR15-4B, IGHD5-12, IGHD5-18, IGHD5-24, IGHD5-5, IGHD5OR15-5A, IGHD5OR15-5B, IGHD6-13, IGHD6-19, IGHD6-25, IGHD6-6, IGHD7-27, IGHVIII-22-2, TRBD1, TRDD1, TRDD2, TRDD3, TRIM60P10Y, GK5, MYBL2, EIF4G1, KRTAP5-14P, SPDYE16, NPM1, IGHD3OR15-3A,
IGHD3OR15-3B, FOXL2NB, ELOCP13, F2RL3, TSPY21P, IPO5, ZNF37BP, EEF2, GSTO2, EPPIN, CLN3, STMND1, OPRD1, ASB3, ANKLE1, ISY1-RAB43, MTND3P3, SZT2, YWHAEP2, TMEM78, HIRA, PXMP4, VSTM4, SLC25A45, ACTR2,
NCAPH, KIAA1328, ACLY, FSIP2, ANLN, CCDC169, ZNF19, DMAC2L, TMEM192, AMD1P4, CAPS2, LPIN1, CLN5, MYCBPAP, AGO3, IGHD2OR15-2A, IGHD2OR15-2B, SRSF1, NOP9, RACGAP1, LDHAL6CP, AK9, HMMR, PCDHB1, UPF1,
GNB1, PLCB3, KCNE4, CDCA5, ZNF670-ZNF695, TTC7B, SND1, LINC02210, INO80C, CSE1L, SLC30A2, PRRC2A, ELOCP9, IFT38, GABPB2, STARD9, NPM3, ZNF556, HYKK, PDE11A, ZNF26, TRIM72, MEIOC, CDY8P, ADAM32
